# regulation of glucose import (GO:0046324)

Organism: Homo sapiens
Source: miEAA, GO Annotations indirect mature

microRNAs (98):
- hsa-miR-520d-3p
- hsa-miR-372-3p
- hsa-miR-877-3p
- hsa-miR-564
- hsa-miR-17-5p
- hsa-miR-664b-3p
- hsa-miR-302b-3p
- hsa-miR-640
- hsa-miR-6820-3p
- hsa-miR-6807-5p
- hsa-miR-1306-5p
- hsa-miR-20a-5p
- hsa-miR-548ah-5p
- hsa-miR-3609
- hsa-miR-7977
- hsa-miR-4635
- hsa-miR-6821-3p
- hsa-miR-520h
- hsa-miR-6744-3p
- hsa-miR-6790-3p
- hsa-miR-92b-3p
- hsa-miR-92a-3p
- hsa-miR-619-5p
- hsa-miR-21-5p
- hsa-miR-4438
- hsa-miR-3136-3p
- hsa-miR-324-3p
- hsa-miR-4731-5p
- hsa-miR-423-3p
- hsa-miR-186-3p
- hsa-miR-520b-3p
- hsa-miR-5589-5p
- hsa-miR-6895-5p
- hsa-miR-520e-3p
- hsa-miR-150-5p
- hsa-miR-431-5p
- hsa-miR-3158-3p
- hsa-miR-32-5p
- hsa-miR-2909
- hsa-miR-520g-3p
- hsa-miR-215-5p
- hsa-miR-212-5p
- hsa-miR-1296-5p
- hsa-miR-6506-5p
- hsa-miR-106a-5p
- hsa-miR-378a-5p
- hsa-miR-579-3p
- hsa-miR-4757-5p
- hsa-miR-3189-3p
- hsa-miR-302d-3p
- hsa-miR-302a-3p
- hsa-miR-5000-5p
- hsa-miR-5696
- hsa-miR-125a-3p
- hsa-miR-125a-5p
- hsa-miR-6878-3p
- hsa-let-7b-5p
- hsa-miR-3934-5p
- hsa-miR-7160-3p
- hsa-miR-526b-5p
- hsa-miR-6781-5p
- hsa-miR-20b-5p
- hsa-miR-5089-5p
- hsa-miR-373-3p
- hsa-miR-24-3p
- hsa-miR-4755-3p
- hsa-miR-519d-3p
- hsa-miR-520c-3p
- hsa-miR-502-5p
- hsa-miR-3164
- hsa-miR-335-3p
- hsa-miR-335-5p
- hsa-miR-203b-3p
- hsa-miR-192-5p
- hsa-miR-96-5p
- hsa-miR-375-3p
- hsa-miR-4284
- hsa-miR-5006-5p
- hsa-miR-4480
- hsa-miR-7155-3p
- hsa-miR-764
- hsa-let-7e-5p
- hsa-miR-3667-3p
- hsa-miR-302e
- hsa-miR-4680-5p
- hsa-miR-302c-3p
- hsa-miR-3148
- hsa-miR-512-3p
- hsa-miR-4512
- hsa-miR-7158-3p
- hsa-miR-520a-3p
- hsa-miR-106b-5p
- hsa-miR-340-5p
- hsa-miR-93-5p
- hsa-miR-1250-3p
- hsa-miR-7151-3p
- hsa-miR-6504-3p
- hsa-miR-526b-3p
